Organism: Homo sapiens
Source: LncTarD

Negatively regulated targets (1):
- TIE1 (tyrosine kinase with immunoglobulin like and EGF like domains 1): Pre-eclampsia, transcriptional regulation, cell proliferation(-);cell migration(-);apoptosis process(+); PMID 34516352

Regulator (lncRNA or gene): NR_002794
